GO0090314 positive regulation of protein targeting to membrane
Homo sapiens, miEAA, miRWalk GO mature

microRNAs (5):
hsa-miR-124-3p, hsa-miR-155-5p, hsa-miR-16-5p, hsa-miR-196b-5p, hsa-miR-26b-5p
